Organism: Homo sapiens
Source: Enrichr library Rummagene transcription factors
Set type: gene sets mined from supplementary tables of open-access papers
Resource: https://rummagene.com/

Genes (218):
ABCG1, ABHD17C, ADAMTS9, ADGRG1, ADGRL2, AGAP1, AHNAK, AHR, AIF1, AKAP12, ANGPT2, ANK2, ANTXR2, ANXA5, ARHGEF3, ARMH1, ATF3, ATP10A, ATP9A, BAALC, BEND7, BTLA, BTNL9, CABLES1, CALN1,
CAMK1, CAMK2D, CAPG, CAPS2, CCDC136, CCNA1, CCNJ, CCNJL, CD200R1, CD200R1L, CD34, CD93, CDH11, CDH2, CDKN1C, CDKN2C, CDYL2, CECR2, CHST15, CHST2, CLEC12B, CMTM2, CNR1, COBLL1, COL24A1,
COL9A3, CRYM, CSF3R, CTSH, DDIT4L, DENND3, DLL1, EBF3, ECM1, EEPD1, EPB41L3, EPB41L5, EPHA4, ESR1, EXT1, FAT1, FCRL1, FCRL2, FKBP14, FLT1, FLT3, FMN1, GADD45A, GAPT, GAREM1,
GATA3, GFRA1, GJB6, GLDC, GNG11, GPR155, HCK, HGF, HHIP, ID4, IFI27, IFI27L1, IFI27L2, IFI44, IFI44L, IFIT1, IFIT1B, IFIT3, IGF1R, IGF2BP2, IPCEF1, IRAK3, ITGA6, JCHAIN, KALRN,
KCNQ5, KHDRBS3, LAMB2, LAX1, LDLRAD3, LEF1, LGR5, LHFPL2, LPCAT2, LRRC2, LST1, LTB, MARCKS, MCAM, MCTP1, MCTP2, MEF2C, MEX3B, MMP14, MNDA, MPEG1, MPPED2, MS4A1, MS4A6A, MS4A6E,
MSR1, MT1X, MT2A, MVB12B, MYO3A, MYOF, MYRIP, NCF1, NCF1B, NCF1C, NCF2, NECTIN1, NEGR1, NFIL3, NR3C2, NR4A1, NR4A3, NRP1, NRXN3, NXN, P2RY14, PAM, PARD3, PATJ, PCDH17,
PCDH9, PDE8B, PDGFRA, PEG10, PHACTR3, PHYH, PITPNM2, PKIA, PLCB1, PLEKHA5, PLEKHG1, PNPLA7, POU4F1, PPM1H, PRKAR2B, PRKCZ, PTGFRN, PTP4A3, PTPRD, PTPRG, PTPRK, PTPRM, PYHIN1, RAG1, RASD1,
RBFOX2, RGMB, RGS1, RGS9, RIMS3, RIN2, S100Z, SALL4, SATB2, SBSPON, SDK1, SEL1L3, SEMA6A, SHROOM3, SMAD1, SPATA6, SPP1, SPRY2, STAP1, STK32B, STK33, TACC2, TBX21, TDRD9, TESC,
TLN2, TMCC3, TMEM154, TMEM156, TMEM254, TMEM273, TMPRSS15, TNFRSF13C, TNFRSF1B, TSPAN9, USP18, USP41P, VASH2, VLDLR, VPREB1, WT1, ZBTB46, ZC3H12D

Gene list: PMC5557398-13045 2017 515 MOESM1 ESM.xlsx-S11-DUX4 DiffExprGene-Unnamed 1 DUX4
Study: PMC5557398
